Gene list: PMC8390679-41467 2021 25186 MOESM5 ESM.xlsx-PBX3-Unnamed 6 PBX3
Species: Homo sapiens
Database: Enrichr library Rummagene transcription factors
Study: PMC8390679
Set type: gene sets mined from supplementary tables of open-access papers
Resource: https://rummagene.com/

Genes (133):
- NAA15 (N-alpha-acetyltransferase 15, NatA auxiliary subunit)
- GPM6B (glycoprotein M6B)
- TSPAN13 (tetraspanin 13)
- DHDH (dihydrodiol dehydrogenase)
- NT5DC1 (5'-nucleotidase domain containing 1)
- ALOX12 (arachidonate 12-lipoxygenase, 12S type)
- HES1 (hes family bHLH transcription factor 1)
- DOK4 (docking protein 4)
- MICALL2 (MICAL like 2)
- ITGB5 (integrin subunit beta 5)
- ABCA7 (ATP binding cassette subfamily A member 7)
- ZNF668 (zinc finger protein 668)
- PDLIM7 (PDZ and LIM domain 7)
- RSRC1 (arginine and serine rich coiled-coil 1)
- DNAJC3 (DnaJ heat shock protein family (Hsp40) member C3)
- DNAJC1 (DnaJ heat shock protein family (Hsp40) member C1)
- MLLT3 (MLLT3 super elongation complex subunit)
- ATP1A3 (ATPase Na+/K+ transporting subunit alpha 3)
- DCXR (dicarbonyl and L-xylulose reductase)
- GPN2 (GPN-loop GTPase 2)
- AKAP8 (A-kinase anchoring protein 8)
- RTKN (rhotekin)
- CISD3 (CDGSH iron sulfur domain 3)
- SAMD4A (sterile alpha motif domain containing 4A)
- TMCO6 (transmembrane and coiled-coil domains 6)
- LRP11 (LDL receptor related protein 11)
- GAS2L1 (growth arrest specific 2 like 1)
- SAP130 (Sin3A associated protein 130)
- LRFN1 (leucine rich repeat and fibronectin type III domain containing 1)
- DRC9 (dynein regulatory complex subunit 9)
- SLC35H1 (solute carrier family 35 member H1)
- ADIPOR1 (adiponectin receptor 1)
- MYH10 (myosin heavy chain 10)
- NCK2 (NCK adaptor protein 2)
- TDP1 (tyrosyl-DNA phosphodiesterase 1)
- NPC1 (NPC intracellular cholesterol transporter 1)
- TP53I11 (tumor protein p53 inducible protein 11)
- UAP1 (UDP-N-acetylglucosamine pyrophosphorylase 1)
- CTNND2 (catenin delta 2)
- PPFIBP1 (PPFIB scaffold protein 1)
- ASB1 (ankyrin repeat and SOCS box containing 1)
- NSMF (NMDA receptor synaptonuclear signaling and neuronal migration factor)
- STAT3 (signal transducer and activator of transcription 3)
- BUD31 (BUD31 spliceosome associated protein)
- KLHL26 (kelch like family member 26)
- TASP1 (taspase 1)
- SPATA6 (spermatogenesis associated 6)
- HDAC10 (histone deacetylase 10)
- HAUS3 (HAUS augmin like complex subunit 3)
- TPCN2 (two pore segment channel 2)
- RECK (reversion inducing cysteine rich protein with kazal motifs)
- NUFIP2 (nuclear FMR1 interacting protein 2)
- CAPZB (capping actin protein of muscle Z-line subunit beta)
- SARAF (store-operated calcium entry associated regulatory factor)
- RPLP2 (ribosomal protein lateral stalk subunit P2)
- COL1A1 (collagen type I alpha 1 chain)
- PAPSS1 (3'-phosphoadenosine 5'-phosphosulfate synthase 1)
- MRPL38 (mitochondrial ribosomal protein L38)
- SSR1 (signal sequence receptor subunit 1)
- ALDH18A1 (aldehyde dehydrogenase 18 family member A1)
- DONSON (DNA replication fork stabilization factor DONSON)
- IFRD1 (interferon related developmental regulator 1)
- DCAF7 (DDB1 and CUL4 associated factor 7)
- RBFOX2 (RNA binding fox-1 homolog 2)
- ZBTB48 (zinc finger and BTB domain containing 48)
- MRPL48 (mitochondrial ribosomal protein L48)
- PLOD1 (procollagen-lysine,2-oxoglutarate 5-dioxygenase 1)
- STK40 (serine/threonine kinase 40)
- AP2M1 (adaptor related protein complex 2 subunit mu 1)
- SF3B2 (splicing factor 3b subunit 2)
- MAP7D3 (MAP7 domain containing 3)
- HOPX (HOP homeobox)
- STX5 (syntaxin 5)
- MRGBP (MRG domain binding protein)
- TBX4 (T-box transcription factor 4)
- SAP30L (SAP30 like)
- ELK3 (ETS transcription factor ELK3)
- PARP3 (poly(ADP-ribose) polymerase family member 3)
- UACA (uveal autoantigen with coiled-coil domains and ankyrin repeats)
- MAP2K7 (mitogen-activated protein kinase kinase 7)
- BCL10 (BCL10 immune signaling adaptor)
- KBTBD3 (kelch repeat and BTB domain containing 3)
- KDM8 (lysine demethylase 8 (putative))
- TRAPPC4 (trafficking protein particle complex subunit 4)
- CAPN7 (calpain 7)
- FLT1 (fms related receptor tyrosine kinase 1)
- ESYT1 (extended synaptotagmin 1)
- MLEC (malectin)
- LAP3 (leucine aminopeptidase 3)
- KCNK3 (potassium two pore domain channel subfamily K member 3)
- SEC11C (SEC11 homolog C, signal peptidase complex subunit)
- CASK (calcium/calmodulin dependent serine protein kinase)
- VCAN (versican)
- SHOC2 (SHOC2 leucine rich repeat scaffold protein)
- HMGA2 (high mobility group AT-hook 2)
- NFE2L2 (NFE2 like bZIP transcription factor 2)
- SPACA9 (sperm acrosome associated 9)
- BAG2 (BAG cochaperone 2)
- RNF19A (ring finger protein 19A, RBR E3 ubiquitin protein ligase)
- PHF19 (PHD finger protein 19)
- POLD1 (DNA polymerase delta 1, catalytic subunit)
- ACSS2 (acyl-CoA synthetase short chain family member 2)
- IREB2 (iron responsive element binding protein 2)
- RPS24 (ribosomal protein S24)
- S100A11 (S100 calcium binding protein A11)
- KPNA3 (karyopherin subunit alpha 3)
- PPTC7 (protein phosphatase targeting COQ7)
- DRAM2 (DNA damage regulated autophagy modulator 2)
- ARMC12 (armadillo repeat containing 12)
- HUS1 (HUS1 checkpoint clamp component)
- INPP5K (inositol polyphosphate-5-phosphatase K)
- MGST3 (microsomal glutathione S-transferase 3)
- SNTB2 (syntrophin beta 2)
- SMARCA4 (SWI/SNF related BAF chromatin remodeling complex subunit ATPase 4)
- MLF2 (myeloid leukemia factor 2)
- TKT (transketolase)
- TMED7-TICAM2 (TMED7-TICAM2 readthrough)
- MOCS2 (molybdenum cofactor synthesis 2)
- PNPLA3 (patatin like domain 3, 1-acylglycerol-3-phosphate O-acyltransferase)
- AKT1 (AKT serine/threonine kinase 1)
- DNAL4 (dynein axonemal light chain 4)
- MMP17 (matrix metallopeptidase 17)
- BPNT2 (3'(2'), 5'-bisphosphate nucleotidase 2)
- ZC3H18 (zinc finger CCCH-type containing 18)
- TMEM204 (transmembrane protein 204)
- AAMP (angio associated migratory cell protein)
- GRINA (glutamate ionotropic receptor NMDA type subunit associated protein 1)
- TMED7 (transmembrane p24 trafficking protein 7)
- PSMB5 (proteasome 20S subunit beta 5)
- NAIF1 (nuclear apoptosis inducing factor 1)
- TFG (trafficking from ER to golgi regulator)
- NDUFAF3 (NADH:ubiquinone oxidoreductase complex assembly factor 3)
- TP53BP1 (tumor protein p53 binding protein 1)
